Relations of Homo sapiens MPZ in curated interaction databases, through Pathway Commons

MPZ interacts with CCP110 (IntAct) [PMID 16760425]; NRAS (BioGRID) [PMID 30639242]; PINX1 (IntAct/HPRD) [PMID 16169070]; PMP22 (BioGRID/HPRD) [PMID 10212299]; PSMB3 (IntAct/BioGRID) [PMID 21988832]; ZRANB1 (BioGRID) [PMID 35944360].